# BRG1-SIN3A-HDAC containing SWI/SNF remodeling complex I

Organism: Homo sapiens
Source: Harmonizome dataset CORUM Protein Complexes
Set type: protein complex
Association: protein-protein complex associations from curated complexes
Measurement: association by literature curation

Genes (11):
- ACTL6A (actin like 6A)
- ARID1A (AT-rich interaction domain 1A)
- HDAC2 (histone deacetylase 2)
- PRMT5 (protein arginine methyltransferase 5)
- SIN3A (SIN3 transcription regulator family member A)
- SMARCA4 (SWI/SNF related BAF chromatin remodeling complex subunit ATPase 4)
- SMARCB1 (SWI/SNF related BAF chromatin remodeling complex subunit B1)
- SMARCC1 (SWI/SNF related BAF chromatin remodeling complex subunit C1)
- SMARCC2 (SWI/SNF related BAF chromatin remodeling complex subunit C2)
- SMARCD1 (SWI/SNF related BAF chromatin remodeling complex subunit D1)
- SMARCE1 (SWI/SNF related BAF chromatin remodeling complex subunit E1)

Link: http://mips.helmholtz-muenchen.de/genre/proj/corum/complexdetails.html?id=803
